Martinique crinkled retinal pigment epitheliopathy ORPHA:466718
Homo sapiens, Enrichr library Orphanet Augmented 2021

Set type: genes associated with a disease
Resource: http://www.orphadata.org/

Genes (101):
- ADGRE5 (adhesion G protein-coupled receptor E5)
- AGTRAP (angiotensin II receptor associated protein)
- APRT (adenine phosphoribosyltransferase)
- ARAF (A-Raf proto-oncogene, serine/threonine kinase)
- ARHGAP45 (Rho GTPase activating protein 45)
- ARPC1B (actin related protein 2/3 complex subunit 1B)
- ARPC4 (actin related protein 2/3 complex subunit 4)
- BAK1 (BCL2 antagonist/killer 1)
- BRMS1 (BRMS1 transcriptional repressor and anoikis regulator)
- C19orf38 (chromosome 19 open reading frame 38)
- CCDC22 (CCC complex scaffolding subunit CCDC22)
- CISH (cytokine inducible SH2 containing protein)
- CLIC1 (CLIC family member 1)
- CLP1 (cleavage factor polyribonucleotide kinase subunit 1)
- CNPPD1 (cyclin Pas1/PHO80 domain containing 1)
- CNPY3 (canopy FGF signaling regulator 3)
- CSK (C-terminal Src kinase)
- CTDSP1 (CTD small phosphatase 1)
- CYB561D2 (cytochrome b561 family member D2)
- DDX28 (DEAD-box helicase 28)
- DNTTIP1 (deoxynucleotidyltransferase terminal interacting protein 1)
- DOK1 (docking protein 1)
- DUS2 (dihydrouridine synthase 2)
- EDEM2 (ER degradation enhancing alpha-mannosidase like protein 2)
- EIF3G (eukaryotic translation initiation factor 3 subunit G)
- ELF4 (E74 like ETS transcription factor 4)
- EMP3 (epithelial membrane protein 3 (MAM blood group))
- ETHE1 (ETHE1 persulfide dioxygenase)
- FAM110A (family with sequence similarity 110 member A)
- FHL3 (four and a half LIM domains 3)
- FLII (FLII actin remodeling protein)
- FXYD5 (FXYD domain containing ion transport regulator 5)
- GMIP (GEM interacting protein)
- GNG5 (G protein subunit gamma 5)
- GRK6 (G protein-coupled receptor kinase 6)
- GUCD1 (guanylyl cyclase domain containing 1)
- HAUS4 (HAUS augmin like complex subunit 4)
- ICAM3 (intercellular adhesion molecule 3)
- IGFLR1 (IGF like family receptor 1)
- IKBKE (inhibitor of nuclear factor kappa B kinase subunit epsilon)
- LAMTOR1 (late endosomal/lysosomal adaptor, MAPK and MTOR activator 1)
- LSM10 (LSM10, U7 small nuclear RNA associated)
- MAF1 (MAF1 negative regulator of RNA polymerase III)
- MAN2B1 (mannosidase alpha class 2B member 1)
- MAP2K3 (mitogen-activated protein kinase kinase 3)
- MAPKAPK3 (MAPK activated protein kinase 3)
- MIF4GD (MIF4G domain containing)
- MIIP (migration and invasion inhibitory protein)
- MSRB1 (methionine sulfoxide reductase B1)
- MTMR14 (myotubularin related protein 14)
- MYD88 (MYD88 innate immune signal transduction adaptor)
- MYL12A (myosin light chain 12A)
- NAGA (alpha-N-acetylgalactosaminidase)
- NLRX1 (NLR family member X1)
- NOP10 (NOP10 ribonucleoprotein)
- OAZ1 (ornithine decarboxylase antizyme 1)
- ORAI1 (ORAI calcium release-activated calcium modulator 1)
- PFN1 (profilin 1)
- PGLS (6-phosphogluconolactonase)
- PLIN3 (perilipin 3)
- PPCDC (phosphopantothenoylcysteine decarboxylase)
- PPP1CA (protein phosphatase 1 catalytic subunit alpha)
- PPP4C (protein phosphatase 4 catalytic subunit)
- PRMT2IP (PRMT2 interacting protein)
- PSMB10 (proteasome 20S subunit beta 10)
- PSMB3 (proteasome 20S subunit beta 3)
- R3HDM4 (R3H domain containing 4)
- RAB5IF (RAB5 interacting factor)
- RAC2 (Rac family small GTPase 2)
- RASSF1 (Ras association domain family member 1)
- RFXANK (regulatory factor X associated ankyrin containing protein)
- RGS14 (regulator of G protein signaling 14)
- RGS19 (regulator of G protein signaling 19)
- RHOA (ras homolog family member A)
- RHOG (ras homolog family member G)
- RILP (Rab interacting lysosomal protein)
- RNF166 (ring finger protein 166)
- RPP25L (ribonuclease P/MRP subunit p25 like)
- RPS6KA1 (ribosomal protein S6 kinase A1)
- S100A4 (S100 calcium binding protein A4)
- SCAMP2 (secretory carrier membrane protein 2)
- SCO2 (synthesis of cytochrome C oxidase 2)
- SHKBP1 (SH3KBP1 binding protein 1)
- SIGLEC22P (sialic acid binding Ig like lectin 22, pseudogene)
- SIPA1 (signal-induced proliferation-associated 1)
- SLC10A3 (solute carrier family 10 member 3)
- STX10 (syntaxin 10)
- TAGLN2 (transgelin 2)
- TALDO1 (transaldolase 1)
- TCIRG1 (T cell immune regulator 1, ATPase H+ transporting V0 subunit a3)
- TEN1 (TEN1 subunit of CST complex)
- THOC6 (THO complex subunit 6)
- TMEM102 (transmembrane protein 102)
- TNIP2 (TNFAIP3 interacting protein 2)
- TRIM21 (tripartite motif containing 21)
- TSPO (translocator protein)
- TWF2 (twinfilin actin binding protein 2)
- UNC93B1 (unc-93B1 regulator of TLR signaling)
- VASP (vasodilator stimulated phosphoprotein)
- ZDHHC12 (zDHHC palmitoyltransferase 12)
- ZNF524 (zinc finger protein 524)
